# secretory granule localization

Organism: Mus musculus
Source: Gene Ontology annotations
Aspect: biological process
Evidence codes: IDA direct assay; IEA electronic annotation; IMP mutant phenotype; ISO sequence orthology

Any process in which a secretory granule is transported to, and/or maintained in, a specific location within the cell.

Genes annotated directly (5):
- Myo5a (myosin VA): acts upstream of or within, IMP PMID:15788565 | involved in, ISO; IEA
- Pik3cg (phosphatidylinositol-4,5-bisphosphate 3-kinase catalytic subunit gamma): involved in, ISO
- Rasgrp1 (RAS guanyl releasing protein 1): acts upstream of or within, IMP (occurs in mast cell) PMID:17190838
- Tcf7l2 (transcription factor 7 like 2, T cell specific, HMG box): acts upstream of or within, IMP PMID:19168596
- Uso1 (USO1 vesicle docking factor): acts upstream of or within, IDA PMID:15800058

Further genes annotated to more specific terms (23):
- Myo5c (myosin VC)
- Stxbp1 (syntaxin binding protein 1)
- Kif5a (kinesin family member 5A)
- Syt10 (synaptotagmin X)
- Kif1a (kinesin family member 1A)
- Stxbp3 (syntaxin binding protein 3)
- Cadps (Ca2+-dependent secretion activator)
- Rims1 (regulating synaptic membrane exocytosis 1)
- Syt4 (synaptotagmin IV)
- Syt6 (synaptotagmin VI)
- Ppfia2 (protein tyrosine phosphatase, receptor type, f polypeptide (PTPRF), interacting protein (liprin), alpha 2)
- Tanc2 (tetratricopeptide repeat, ankyrin repeat and coiled-coil containing 2)
- Unc13b (unc-13 homolog B)
- Kif1c (kinesin family member 1C)
- Snap25 (synaptosomal-associated protein 25)
- Unc13d (unc-13 homolog D)
- Kif1b (kinesin family member 1B)
- Cadps2 (Ca2+-dependent activator protein for secretion 2)
- Unc13c (unc-13 homolog C)
- Sybu (syntabulin (syntaxin-interacting))
- Kif5b (kinesin family member 5B)
- Unc13a (unc-13 homolog A)
- Stxbp2 (syntaxin binding protein 2)

Identifier: GO:0032252
Synonyms: secretory granule localisation
Parent terms: is a vesicle localization
Child terms with annotated genes: dense core granule localization (22); establishment of secretory granule localization (1)
